ASB9 (Homo sapiens): relations recorded in curated interaction databases

ASB9 interacts with ACO2 (BioGRID) [PMID 24337577]; ACTB (BioGRID) [PMID 24337577]; ACTN3 (IntAct/BioGRID) [PMID 32296183]; AKR1B1 (BioGRID) [PMID 24337577]; ANXA2 (BioGRID) [PMID 24337577]; ANXA5 (BioGRID) [PMID 24337577]; AP5M1 (BioGRID) [PMID 33961781]; ARIH2 (IntAct/BioGRID) [PMID 26186194, 28514442, 33961781]; ASB13 (IntAct/BioGRID) [PMID 32296183]; ASS1 (BioGRID) [PMID 24337577]; ATXN1 (IntAct) [PMID 32814053]; BAG6 (IntAct) [PMID 32814053]; CKB (IntAct/DIP/BioGRID/HPRD) [PMID 16189514, 17148442, 19060904, 20302626, 24337577, 25416956 and 9 more]; CKM (IntAct/BioGRID) [PMID 21516116, 25416956, 26186194, 28514442, 32296183, 33961781]; CKMT1A (IntAct/BioGRID) [PMID 20302626, 24337577, 26186194, 28514442, 32296183, 33961781]; CKMT1B (IntAct/BioGRID) [PMID 20302626, 24337577, 26186194, 28514442, 32296183, 33961781]; CKMT2 (BioGRID) [PMID 33961781]; CRK (IntAct/BioGRID) [PMID 25814554]; CUL5 (IntAct/BioGRID) [PMID 17148442, 20302626, 23806657, 23837592, 24337577, 26186194 and 2 more]; DMWD (IntAct) [PMID 32814053]; DNALI1 (IntAct) [PMID 32814053]; ELOA (BioGRID) [PMID 17148442]; ELOB (IntAct/BioGRID) [PMID 20302626, 23806657, 23837592, 24337577, 28514442, 31253590 and 1 more]; ELOC (IntAct/BioGRID) [PMID 17148442, 19159283, 20211142, 20302626, 23806657, 23837592 and 4 more]; ENO2 (BioGRID) [PMID 24337577].
ASB9 interacts with EXOSC1 (IntAct/BioGRID) [PMID 32296183]; FKBP1A (IntAct) [PMID 32814053]; GRN (IntAct) [PMID 32814053]; H1-2 (BioGRID) [PMID 24337577]; H2AZ1 (BioGRID) [PMID 24337577]; H2BC15 (BioGRID) [PMID 24337577]; H3-3A (BioGRID) [PMID 24337577]; H3-3B (BioGRID) [PMID 24337577]; H4C1 (BioGRID) [PMID 24337577]; H4C11 (BioGRID) [PMID 24337577]; H4C12 (BioGRID) [PMID 24337577]; H4C13 (BioGRID) [PMID 24337577]; H4C14 (BioGRID) [PMID 24337577]; H4C15 (BioGRID) [PMID 24337577]; H4C16 (BioGRID) [PMID 24337577]; H4C2 (BioGRID) [PMID 24337577]; H4C3 (BioGRID) [PMID 24337577]; H4C4 (BioGRID) [PMID 24337577]; H4C5 (BioGRID) [PMID 24337577]; H4C6 (BioGRID) [PMID 24337577]; H4C8 (BioGRID) [PMID 24337577]; H4C9 (BioGRID) [PMID 24337577]; HIF1AN (IntAct/BioGRID/HPRD) [PMID 16189514, 19060904, 26186194, 28514442, 31515488, 33961781 and 1 more]; HSPA2 (IntAct) [PMID 32814053]; HSPA4 (BioGRID) [PMID 17148442].
ASB9 interacts with HSPD1 (BioGRID) [PMID 17148442]; HTRA2 (IntAct) [PMID 32814053]; ICAM5 (IntAct) [PMID 32814053]; IMMT (BioGRID) [PMID 33961781]; JPH3 (IntAct) [PMID 32814053]; KIF1B (IntAct) [PMID 32814053]; KLF11 (IntAct) [PMID 32814053]; LCK (IntAct/BioGRID) [PMID 32296183]; LDHA (BioGRID) [PMID 24337577]; LMNA (IntAct) [PMID 32814053]; NF2 (IntAct) [PMID 32814053]; NUP58 (IntAct) [PMID 32814053]; PGAM1 (BioGRID) [PMID 24337577]; PGK1 (BioGRID) [PMID 24337577]; PLCG2 (IntAct/BioGRID) [PMID 25814554]; PRKN (IntAct) [PMID 32814053]; PRPSAP1 (BioGRID) [PMID 24337577]; RAB1A (BioGRID) [PMID 24337577]; RELA (BioGRID) [PMID 32296183]; SMN1 (IntAct) [PMID 32814053]; SMN2 (IntAct) [PMID 32814053]; SPRED1 (IntAct) [PMID 32814053]; TARDBP (IntAct) [PMID 32814053]; TLN1 (BioGRID) [PMID 24337577]; TREM1 (BioGRID) [PMID 33961781].
ASB9 interacts with UBB (IntAct/BioGRID) [PMID 26186194, 28514442, 33961781]; UBE2D1 (BioGRID) [PMID 20302626]; VIM (BioGRID) [PMID 24337577]; YARS1 (IntAct) [PMID 32814053].
ASB9 is in a complex with CUL5 (CORUM) [PMID 23837592]; ELOB (CORUM) [PMID 23837592]; ELOC (CORUM) [PMID 23837592].